Organism: Mus musculus
Source: miEAA, miRTarBase mature

microRNAs (7):
- mmu-miR-466f-3p
- mmu-miR-466q
- mmu-miR-467f
- mmu-miR-669c-3p
- mmu-miR-672-3p
- mmu-miR-7042-5p
- mmu-miR-7229-3p

microRNA set: Enah
